Organism: Homo sapiens
Source: miEAA, miRTarBase mature

microRNAs (13):
hsa-miR-1470, hsa-miR-1827, hsa-miR-218-5p, hsa-miR-4469, hsa-miR-4667-3p, hsa-miR-4742-5p, hsa-miR-5193, hsa-miR-6515-3p, hsa-miR-6808-5p, hsa-miR-6866-5p, hsa-miR-6893-5p, hsa-miR-877-3p, hsa-miR-940

microRNA set: TRIM39
